purine-containing compound transmembrane transport
Gallus gallus, Gene Ontology annotations

The process in which a purine-containing compound is transported across a membrane. A purine-containing compound is any compound that contains purine or a formal derivative thereof.

Identifier: GO:0072530
Synonyms: purine-containing compound membrane transport
Parent terms: is a transmembrane transport; is a nitrogen compound transport
Child terms with annotated genes: purine nucleoside transmembrane transport (3); acetyl-CoA transmembrane transport (1); coenzyme A transmembrane transport (3); NAD transmembrane transport (3); mitochondrial ADP transmembrane transport (4); purine nucleotide import into lysosome (1); 5'-adenylyl sulfate transmembrane transport (2); 3'-phospho-5'-adenylyl sulfate transmembrane transport (2); guanine nucleotide transmembrane transport (5); purine nucleobase transmembrane transport (4); mitochondrial ATP transmembrane transport (4)
Aspect: biological process
Evidence codes: IEA electronic annotation

Genes annotated directly (1):
- SLC17A9 (solute carrier family 17 member 9): involved in, IEA

Further genes annotated to more specific terms (21):
SLC25A6, SLC29A1, SLC19A1, SLC35B3, SHOC2, SLC25A17, LOC107056693, SLC25A5, A0A8V0YYX9, SLC28A3, SLC25A51, SLC25A16, SLC33A1, SLC29A3, SLC35B2, SLC25A47, LRRC8A, SLC25A42, SLC25A26, SLC43A3, SLC25A4
